Organism: Dictyostelium discoideum
Source: Gene Ontology annotations
Aspect: biological process
Evidence codes: IEA electronic annotation

Genes annotated directly: involved in, IEA (6):
DDB_G0275815 DDB_G0277181 DDB_G0289707 DDB_G0289715 nramp1 zntA

GO term: manganese ion transmembrane transport
A process in which a manganese ion is transported from one side of a membrane to the other by means of some agent such as a transporter or pore.
Identifier: GO:0071421
Synonyms: manganese ion membrane transport; transmembrane manganese transport
Parent terms: is a manganese ion transport; is a monoatomic cation transmembrane transport
